CALM1
Homo sapiens, Harmonizome dataset Hub Proteins Protein-Protein Interactions

calmodulin 1 (phosphorylase kinase, delta). This gene encodes a member of the EF-hand calcium-binding protein family. It is one of three genes which encode an identical calcium binding protein which is one of the four subunits of phosphorylase kinase. Two pseudogenes have been identified on chromosome 7 and X. Multiple transcript variants encoding different isoforms have been found for this gene.[provided by RefSeq, Oct 2009] (NCBI Entrez Gene Database, 801)

Link: http://www.ncbi.nlm.nih.gov/gene/801
Set type: hub protein
Association: protein-hub protein associations from aggregated protein-protein interaction data
Measurement: association by data aggregation

Genes (349):
IKBKG GIT1 PDE1C PRKAR2B KCNN2 PPP1R3B RAB8B CASK ESR1 KCNH1 PCNT RIPK2 DIRAS2 FAS SH3GL1 CAMKK1 RALA MAP3K14 RAP1GAP RELB PPP1R3C CALD1 HMMR CLTB CABIN1
HSPA12A PHKB CALM1 CNN1 VAT1L LIN7C EIF1B RGS2 LAPTM5 SEPTIN3 TUBB4A TPD52 MYOD1 NFKBIE TAB1 TNFRSF1A MYO10 UBE2V2 CCND1 PPEF2 KIF21A RAB3A FNBP1 PYGB IL7R
SYN1 INSR EGFR SEPTIN5 KIF21B CAMK2G GAP43 MYF6 PTPRA IKBKB PPP1CB TANK SARS1 DPYSL2 MOB4 PINX1 ADGRB1 RGS10 ARFGEF3 TRIM46 PACS1 FKBP8 LYST SNTA1 MYLK
KCNN4 RPS20 PCP4 MAP3K8 TCF3 GRM4 RALB SYN2 STRN3 NOS2 KCNQ2 PPP3CC VHL MRPL20 ARRB2 IQCN IQGAP1 YWHAE MAPT PTPRE CCP110 NR3C1 HNF1A STRN4 SV2A
PRKCA PHKG2 MYO7A CLASP2 OBSCN ADCY3 SCN5A PLCD1 CCNE1 FER HTR2C DCTN2 SEPTIN8 UVRAG RYR1 CRACDL PIKFYVE GLP1R NFKBIA HRAS ADCYAP1R1 GRM5 ATP2B1 HOOK3 VAT1
CAMK2B LTF ESRRG GRM3 NRAS MIP CHUK CAMK2A PPP1R3A NF1 SLX1B H2AX RIOK3 SEPTIN4 SSB NFKB1 SIRT2 GATB GLP2R RIT2 PPEF1 PPP3CA SNCA LONP1 NGEF
SYT1 TBK1 EEF1D NCKAP1 PIK3C3 TNF RRAD SYP PPFIA3 TAB2 CNP PTH2R CHRNA7 GADL1 PPP1R3D RELCH WDR37 MYLK2 PLXNA1 GJB1 MAP3K7 PHF20L1 ADD2 PLA2G12B EDF1
BIRC6 PYGM PPP1CC TPD52L2 PI4KA CAMK1 TRPV4 CSNK2A2 TNFRSF1B NOS1 PAICS GH1 OPRM1 MAP3K3 CALCR ANXA2 TPR GRK5 MYLK3 ITPKB ADD1 NAPB EPB41L3 DLG4 STXBP1
NFKBIB HSP90AB1 PFKP MYO6 SMAD2 TNIK SCN10A MYOG PPP3R2 PDE1B BASP1 RAB6B PPP3CB CHP2 KCNQ5 RAB3B RIPK3 GRIN2B EPB41L2 UTRN MYO9B NIN PHKG1 MATR3 RELA
RGS4 ARHGAP44 CAMKV DCLK1 SCHIP1 ADCY8 HMOX2 RCHY1 CNGA2 LIN7B GRM7 KRAS TRPV6 MARCKS IQGAP2 TFCP2 TCF4 GRIN1 YWHAZ ACSBG1 SBF2 DDX5 CAMKK2 GRB7 CACNA1C
VAC14 RAB15 PDE1A ASCL2 CSNK2A1 HSP90AA1 PHKA1 SLC9A1 SPTAN1 CKAP5 SBF1 CAPZA2 SYT2 PPP3R1 RPH3A ADCY1 RAB10 MAP2 BCAS1 AR CYFIP1 ROGDI SEPTIN6 SYT5 PTH1R
PCSK1N TRAF6 DENND4A TNNI2 TTN REL GLTP DDX17 CAMK2D MTMR1 ERBB2 STRN HEATR5B ARPC5L TRPV1 GRK1 ESR2 MTHFD1L ADORA2A MOB1A VIPR1 USP20 DLG3 NRGN ITPKA
TRPC3 LRRK2 CCNA2 RAB3D CEP97 EWSR1 MAP6 NIPSNAP1 NFKB2 PHKA2 CHP1 AKAP9 DYNC1H1 SCTR EEF1A1 AP2B1 JOSD1 AKAP5 CAMK4 IKBKE SH3GL2 TRAF2 RTN3 TOMM34 MAP3K1
CRHR1 PPP1CA CAMK1D FUBP1 MYF5 GP6 GRK4 ACTB NEUROD1 AP1B1 RAB37 KCNQ3 ARRB1 ACE2 DAPK1 TRADD PYGL NOS3 DRD2 MAT2B SEPTIN11 AMPH ITPR1 NUDC
